positive regulation of exit from mitosis
Homo sapiens, miEAA, miRPathDB GO Biological process mature

microRNAs (1):
hsa-miR-193b-3p
